iModulon: soxS KO iModulon
Species: Escherichia coli K-12 MG1655
Database: iModulonDB, dataset precise815
Category: Redox Stress
Method: independent component analysis of an RNA expression compendium
Expression variance explained: 0.09%

Member genes:
- ykgO (b4506): putative ribosomal protein [Translation, ribosomal structure and biogenesis]
- soxS (b4062): DNA-binding transcriptional dual regulator SoxS [Transcription]
